# synaptic assembly at neuromuscular junction

Organism: Macaca mulatta
Source: Gene Ontology annotations
Aspect: biological process
Evidence codes: IBA biological aspect of ancestor; IEA electronic annotation; ISS sequence or structural similarity

The assembly of a synapse at a neuromuscular junction.

Genes annotated directly (3):
- DAG1 (dystroglycan 1): involved in, IEA
- EFHC2 (EF-hand domain containing 2): involved in, IBA
- LRP4 (LDL receptor related protein 4): involved in, IBA; IEA; ISS

Identifier: GO:0051124
Parent terms: is a synapse assembly; is a neuromuscular junction development; is a developmental growth
